superoxide metabolic process
Bos taurus, Gene Ontology annotations

The chemical reactions and pathways involving superoxide, the superoxide anion O2- (superoxide free radical), or any compound containing this species.

Identifier: GO:0006801
Synonyms: oxygen free radical metabolic process; oxygen free radical metabolism; superoxide free radical metabolic process; superoxide free radical metabolism; superoxide metabolism
Parent terms: is a reactive oxygen species metabolic process
Child terms with annotated genes: removal of superoxide radicals (13); superoxide anion generation (12)
Aspect: biological process
Evidence codes: IBA biological aspect of ancestor; IDA direct assay; IEA electronic annotation; ISS sequence or structural similarity

Genes annotated directly (4):
- CYB5R4 (cytochrome b5 reductase 4): involved in, IBA; IEA
- SOD1 (superoxide dismutase 1): involved in, IEA; ISS
- SOD2 (superoxide dismutase 2): involved in, IEA; ISS
- CYBB (cytochrome b-245 beta chain): involved in, IDA PMID:21926345; IEA

Genes annotated directly: involved in, IEA (9):
CYBA, CCS, F1MNQ4, SH3PXD2B, SLC1A1, NOX4, SH3PXD2A, NOXA1, SOD3

Shown not to apply (1):
- NRROS (negative regulator of reactive oxygen species): involved in, ISS

Further genes annotated to more specific terms (16):
APOA4 CYGB DUOX1 DUOX2 MB MT3 NCF1 NCF2 NOX3 NOX5 NOXO1 NQO1 PARK7 PRDX1 PRDX2 RAC1
